Organism: Mus musculus
Source: miEAA, miRTarBase mature

microRNAs (2):
- mmu-miR-377-3p
- mmu-miR-669d-5p

microRNA set: Krtap4-9
